Organism: Homo sapiens
Source: Harmonizome dataset GO Biological Process Annotations 2023
Set type: biological process
Association: gene-biological process associations from curated gene annotations
Measurement: association by literature curation

Genes (151):
PHOX2B, PBX1, LGI1, HS6ST1, WNT5A, POU4F1, ADGRF1, UGDH, RAB35, STMN4, LYN, GLI2, BLOC1S4, RAB6A, CLN5, RB1, CDK5, VPS13B, ATP7A, TGFB2, VSX1, PALS1, AGER, UHMK1, TAOK1,
STMN2, MAP2, PBX3, LAMB1, FRYL, LRP12, NCDN, GPRIN1, GDNF, BLOC1S6, SRRM4, NOVA2, CDK5R1, FRY, SNAPIN, TBC1D23, NLGN1, ROBO2, RP1L1, B4GALT5, DOCK7, UGCG, PBX2P1, RAPGEF2, ARL3,
PRDM12, ASCL1, RUNX1, RUNX3, STMN3, NTRK2, MEF2C, ETV1, HMGB1, THOC2, RAB6B, RYK, NEDD4, MICALL1, CNTNAP2, EPHA8, ATP8A2, GPRIN3, SH3GL2, LGI4, APOE, UNC5A, BLOC1S2, FLRT3, PPP1R9A,
EHD1, SAMD14, PPT1, HDGFL3, ADCYAP1, TDP2, BLOC1S1, B4GALT6, WNK1, TENM3, ATCAY, ULK1, MICALL2, TENM4, UNK, MYT1L, NRTN, PQBP1, STX3, PRMT1, MAPT, BLOC1S3, L1CAM, XBP1, CAMSAP1,
CDK16, VAPA, MYOC, GBA1, GSK3B, CNTN4, ISL2, RAB13, OPHN1, SLC44A4, TENM1, GBA2, ROCK1, PBX4, GPRIN2, MANF, ACTL6B, EPHA5, NPY, ATXN10, GRXCR1, APP, TENM2, TBCD, TMEM108,
TNXB, BTG2, DTNBP1, BLOC1S5, GPM6A, ERCC6, BICDL1, RAB11A, MAP1B, POU3F2, RP1, CDNF, RASGRF1, PTPRM, STMND1, ALK, SRF, ZFYVE27, INSM1, STMN1, TOR1A, PPP1R9B, MAP4, DMD, TBC1D24,
IL6

Gene list: neuron development
The process whose specific outcome is the progression of a neuron over time, from initial commitment of the cell to a specific fate, to the fully functional differentiated cell. (Gene Ontology, GO_0048666)
Link: http://amigo.geneontology.org/amigo/term/GO_0048666
